# cellular response to hormone stimulus

Organism: Xenopus laevis
Source: Gene Ontology annotations
Aspect: biological process
Evidence codes: IEA electronic annotation

Any process that results in a change in state or activity of a cell (in terms of movement, secretion, enzyme production, gene expression, etc.) as a result of a hormone stimulus.

Genes annotated directly: acts upstream of or within, IEA (6):
crhr1.2.L, crhr1.2.S, ghsr.L, ghsr.S, mlnr.L, pparg.L

Further genes annotated to more specific terms (53):
- syap1.L (synapse associated protein 1 L homeolog)
- ptf1a.L (pancreas associated transcription factor 1a L homeolog)
- ube3a.S (ubiquitin protein ligase E3A (human papilloma virus E6-associated protein, Angelman syndrome) S homeolog)
- zfp36l2.L (ZFP36 ring finger protein-like 2 L homeolog)
- nr3c1.S (nuclear receptor subfamily 3 group C member 1 S homeolog)
- tbc1d4.L (TBC1 domain family member 4 L homeolog)
- agtr1.L (angiotensin II receptor type 1 L homeolog)
- bglap.S (bone gamma-carboxyglutamate protein S homeolog)
- ube3a.L (ubiquitin protein ligase E3A (human papilloma virus E6-associated protein, Angelman syndrome) L homeolog)
- cpeb1.S (cytoplasmic polyadenylation element binding protein 1 S homeolog)
- grb2.L (growth factor receptor bound protein 2 L homeolog)
- rarb.L (retinoic acid receptor beta L homeolog)
- agrp.L (agouti related neuropeptide L homeolog)
- cpeb1.L (cytoplasmic polyadenylation element binding protein 1 L homeolog)
- rara.S (retinoic acid receptor alpha S homeolog)
- insr.L (insulin receptor L homeolog)
- agrp.S (agouti related neuropeptide S homeolog)
- trh.S (thyrotropin-releasing hormone S homeolog)
- pelp1.L (proline, glutamate and leucine rich protein 1 L homeolog)
- irs1.L (insulin receptor substrate 1 L homeolog)
- rarb.S (retinoic acid receptor beta S homeolog)
- agtrap.L (angiotensin 2 receptor associated protein L homeolog)
- irs1.S (insulin receptor substrate 1 S homeolog)
- pgr.S (progesterone receptor S homeolog)
- trh.L (thyrotropin-releasing hormone L homeolog)
- stat3.L (signal transducer and activator of transcription 3 gene 1 L homeolog)
- rara.L (retinoic acid receptor alpha L homeolog)
- jak1.L (Janus kinase 1 (a protein tyrosine kinase) L homeolog)
- vdr.S (vitamin D receptor S homeolog)
- rarg.L (retinoic acid receptor gamma L homeolog)
- irs4.S (insulin receptor substrate 4 S homeolog)
- tyk2.L (tyrosine kinase 2 L homeolog)
- pik3r1.L (phosphoinositide-3-kinase regulatory subunit 1 L homeolog)
- pik3r1.S (phosphoinositide-3-kinase regulatory subunit 1 S homeolog)
- rwdd1.L (RWD domain containing 1 L homeolog)
- akt1.S (AKT serine/threonine kinase 1 S homeolog)
- nr3c1.L (nuclear receptor subfamily 3 group C member 1 L homeolog)
- pdzk1ip1.S (pdzk1 interacting protein 1 S homeolog)
- tbc1d4.S (TBC1 domain family member 4 S homeolog)
- esr2.L (estrogen receptor 2 L homeolog)
- rwdd1.S (RWD domain containing 1 S homeolog)
- irs4.L (insulin receptor substrate 4 L homeolog)
- agtr1.S (angiotensin II receptor type 1 S homeolog)
- zfp36l2.S (ZFP36 ring finger protein-like 2 S homeolog)
- ar.L (androgen receptor L homeolog)
- grb2.S (growth factor receptor bound protein 2 S homeolog)
- irs2.L (insulin receptor substrate 2 L homeolog)
- rarg.S (retinoic acid receptor gamma S homeolog)
- esr1.L (estrogen receptor 1 L homeolog)
- esr1.S (estrogen receptor 1 S homeolog)
- jak1.S (Janus kinase 1 (a protein tyrosine kinase) S homeolog)
- syap1.S (synapse associated protein 1 S homeolog)
- jak2.L (Janus kinase 2 (a protein tyrosine kinase) L homeolog)

Identifier: GO:0032870
Parent terms: is a response to hormone; is a cellular response to chemical stimulus; is a cellular response to endogenous stimulus
Child terms with annotated genes: hormone-mediated signaling pathway (24); cellular response to peptide hormone stimulus (28); cellular response to steroid hormone stimulus (13); cellular response to estrogen stimulus (1)
